regulation of wound healing
Homo sapiens, Harmonizome dataset GO Biological Process Annotations 2015

Any process that modulates the rate, frequency, or extent of the series of events that restore integrity to a damaged tissue, following an injury. (Gene Ontology, GO_0061041)

Link: http://amigo.geneontology.org/amigo/term/GO:0061041
Set type: biological process

Genes (109):
ADAMTS18, ADRA2A, ALOX12, ANO6, ANXA2, APCS, APOE, APOH, ARFGEF1, ASIC2, C1QTNF1, CAPN3, CASK, CAV1, CD109, CD34, CD36, CLEC4M, CPB2, CYP4F12, CYP4F2, DMTN, EDN1, ENPP4, F11,
F12, F2, F2R, F2RL1, F3, F7, FCER1G, FGF2, FOXA2, FOXC2, GJA1, GJD4, GP1BA, GP5, GSN, HBEGF, HMGCR, HOPX, HPSE, HRAS, HRG, INSL3, KANK1, KLKB1, KNG1,
KRT1, LBH, LYN, MYLK, MYOD1, NFE2L2, NOS3, PDGFA, PDGFB, PDGFRA, PDPN, PLAT, PLAU, PLAUR, PLEK, PLG, PRKCA, PRKCD, PRKCE, PRKCQ, PRKG1, PROC, PROS1, PTPRJ, REG3A,
REG3G, RREB1, SCARA5, SELP, SERPINB2, SERPINC1, SERPINE1, SERPINE2, SERPINF2, SERPING1, SMAD3, SOX15, SRSF6, STAB2, STX2, STXBP5, SYK, TC2N, TEC, TENT5A, TGFBR2, THBD, THBS1, TLR4, TMPRSS6,
TNFAIP3, TNFRSF12A, TSPAN8, UBASH3B, USF1, VAV2, VIL1, VTN, WNT4
